microRNA set: SCAI
Species: Homo sapiens
Database: miEAA, NPInter mature

microRNAs (7):
hsa-miR-27a-3p hsa-miR-135a-5p hsa-miR-128-3p hsa-miR-3681-3p hsa-miR-216a-3p hsa-miR-27b-3p hsa-miR-135b-3p
